Organism: Caenorhabditis elegans
Source: WormBase anatomy annotations

Genes expressed here (30):
- W05B10.4 (Ras-associating domain-containing protein): WBPaper00005281 | enriched, WBPaper00061340
- inx-3 (Innexin-3): WBPaper00034741 | enriched, WBPaper00065841
- Y47D3A.14 (CMP/dCMP-type deaminase domain-containing protein): WBPaper00041256
- egl-19 (Voltage-dependent L-type calcium channel subunit alpha): WBPaper00002912
- inx-10 (Innexin;Innexin-10): WBPaper00034741 | enriched, WBPaper00061340
- anmt-2 (Nicotinamide N-methyltransferase): WBPaper00005281 | enriched, WBPaper00065841
- elt-4 (putative transcription factor elt-4): WBPaper00006178 | enriched, WBPaper00065841
- cbs-1 (Cystathionine beta-synthase cbs-1): WBPaper00040626
- lam-3 (Laminin subunit alpha lam-3): WBPaper00006014 | enriched, WBPaper00061340; WBPaper00065841
- F54C9.7 (uncharacterized protein): WBPaper00005281
- sulp-3 (Sulfate permease family protein 3): WBPaper00025075
- sap-49 (Splicing factor 3B subunit 4): WBPaper00003326
- pnc-1 (nicotinamidase): WBPaper00045161
- mrpl-44 (Large ribosomal subunit protein mL44): WBPaper00002318; WBPaper00038444
- lev-11 (Levamisole resistant protein 11;Tropomyosin;Tropomyosin isoforms a/b/d/f;Tropomyosin isoforms c/e): WBPaper00004944
- ilys-3 (Invertebrate-type lysozyme 3): WBPaper00049981
- cfi-1 (AT-rich interactive domain-containing protein cfi-1): WBPaper00005226
- spp-7 (Saposin B-type domain-containing protein): WBPaper00029438 | enriched, WBPaper00061340
- myo-2 (Myosin-2): WBPaper00002011 | enriched, WBPaper00065841
- pezo-1 (Piezo-type mechanosensitive ion channel component 1): WBPaper00062438
- cdr-4 (CaDmium Responsive): WBPaper00031378
- ace-3 (Carboxylic ester hydrolase): WBPaper00006040; WBPaper00027717
- hum-7 (Unconventional myosin-IXa-like): WBPaper00055566 | enriched, WBPaper00065841
- F01F1.2 (COX assembly mitochondrial protein): WBPaper00005281
- pac-1 (GTPase-activating protein pac-1;PH domain-containing protein;Rho-GAP domain-containing protein): WBPaper00002318
- tbx-2 (T-box protein 2): WBPaper00027631
- myrf-1 (Myelin regulatory factor homolog 1, N-terminal): WBPaper00040293
- ace-4 (Carboxylic ester hydrolase): WBPaper00027717
- ceh-22 (Homeobox domain-containing protein;Homeobox protein ceh-22): WBPaper00002011; WBPaper00005167; WBPaper00006411 | enriched, WBPaper00061340
- let-60 (Ras protein let-60): WBPaper00003049

Genes expressed here: WBPaper00034741 (7):
- eat-5 (Innexin eat-5)
- inx-11 (Innexin;Innexin-11)
- inx-14 (Innexin-14)
- inx-2 (Innexin-2)
- inx-7 (Innexin;Innexin-7)
- inx-8 (Innexin-8)
- inx-9 (Innexin)

Genes expressed here: WBPaper00044287 (4):
mvb-12 ooc-5 gly-11 K05B2.2

Genes expressed here: enriched, WBPaper00061340 (255):
aaim-1, aars-1, ajm-1, apl-1, apr-1, ari-1.2, arrd-23, asd-2, B0286.1, C01G12.3, C06B8.7, C08G9.2, C09B8.3, C14B1.2, C14B9.10, C14B9.2, C18E9.7, C23H3.9, C25E10.8, C27F2.9, C32B5.18, C32F10.4, C34F6.1, C35A11.2, C43E11.9,
C44B12.6, C47B2.2, C47D12.4, C49C8.6, C54E4.12, cars-1, cdh-4, cdh-5, cdh-9, ced-1, ced-6, ceh-53, cest-17, chtb-1, chtb-2, chtl-1, chts-1, crld-1, crp-1, ctg-2, cutl-28, cyn-1, D1022.4, D1053.4, D1054.9,
daam-1, dap-3, dep-1, dmsr-3, dnj-27, dpy-31, dsl-7, dyci-1, eat-20, ech-1.1, EEED8.2, eef-1A.2, eef-2, eelo-2, eng-1, enpl-1, eps-8, F01F1.15, F02C12.1, F10E7.6, F14B4.1, F14F3.4, F26E4.7, F26F12.4, F28B4.4,
F28F5.6, F30H5.3, F31E3.12, F32D8.5, F38B6.2, F38B6.7, F40E10.5, F43C11.10, F43G6.16, F44G4.3, F46C8.3, F52C9.3, F54D5.4, F54E2.2, F56A8.9, F56C9.8, F56D2.3, F56H9.2, F57B1.6, F58D5.2, F58E6.11, famk-1, faxc-1, fox-1, frm-1,
frm-2, gadr-3, gar-3, glit-1, gly-10, gly-5, gpa-15, H06I04.6, H14A12.3, ham-1, hlh-6, hrpa-2, hsp-3, hyl-1, ilcr-1, ile-1, ina-1, irx-1, itm-2, K04G2.12, K08B5.2, K08H2.4, K10D11.7, K11G12.6, kat-1,
klf-2, kpc-1, lars-2, lec-11, lgx-1, lhfp-4, lpl-1, lron-2, lrx-1, ltd-1, M110.10, marc-5, mig-13, miga-1, miro-1, mppa-1, mrpl-24, mrpl-32, mrpl-54, mrps-12, mrps-26, mspn-1, mtq-2, ncx-2, nep-1,
nep-12, nep-16, nfki-1, nhr-35, nhr-56, nspb-5, nspb-8, nspb-9, nssp-8, oxa-1, pdi-1, pdi-6, peb-1, pes-4, plpr-1, pqn-73, pyk-1, R02F11.1, R07B1.9, R09D1.12, R09E10.5, R09F10.8, R10E12.2, R10E9.3, R12B2.3,
rhi-1, rig-6, rlbp-1, rpl-23A.1, rpl-7A, sdz-21, sec-16A.1, sec-61.A, set-19, set-31, siss-1, sma-4, smex-2, sor-1, spp-22, sptl-2, sra-10, sre-32, srsx-35, srsy-2, sucg-1, sup-37, sym-2, T02E9.5, T03D8.6,
T04C4.3, T05C12.4, T12E12.6, T12G3.4, T14G8.3, T19H12.6, T21D12.7, T23E7.2, T23G5.2, T24D8.6, T26C12.3, T28C6.3, T28D9.1, tat-4, tba-2, tba-7, tfbm-1, trmt-10C.2, ttm-2, ttr-54, ugt-45, unc-43, unc-78, vav-1, W01C9.1,
W04E12.9, W05B2.2, Y113G7B.11, Y116A8C.27, Y18H1A.9, Y38C1AA.1, Y41D4B.14, Y43F8B.3, Y46E12A.3, Y46G5A.39, Y46G5A.7, Y46G5A.8, Y55F3BR.2, Y59C2A.2, Y61A9LA.7, Y65A5A.1, Y67D8C.9, Y9D1A.1, ZC84.1, ZC84.6, zig-4, ZK1010.2, ZK131.11, ZK287.7, ZK470.6,
ZK512.1, ZK899.2, zmp-2, ztf-13, ztf-16

Genes expressed here: enriched, WBPaper00061340; WBPaper00065841 (40):
tsp-16, F58E6.4, Y57G11B.2, shn-1, oig-3, K11H12.5, F59B10.3, F26F2.8, cal-3, sssh-1, W10C8.4, K10H10.12, F55G1.1, ugt-57, let-522, ceh-60, C45B11.6, cpna-2, F54D5.15, T25G12.11, C54E4.4, F13C5.5, pha-4, phg-1, ZK836.3,
kin-36, F53B3.3, ncam-1, src-2, twk-11, K10D3.4, clik-3, F41G3.3, gst-20, Y87G2A.19, spin-2, tnc-2, pqn-94, idpa-1, ergi-1

Genes expressed here: enriched, WBPaper00065841 (304):
hic-1, F09F9.1, F22E12.3, nex-2, F55D12.5, tat-2, htrl-1, C27A2.12, gst-15, T19E7.6, wrt-1, F38E1.10, pqn-35, T27E4.5, unc-22, C04A2.15, M03D4.4, F36F2.2, ttr-21, nhr-179, lim-8, otpl-1, cest-12, F22F4.9, Y39B6A.5,
F38H4.3, inx-6, aat-5, fbxl-4, ikb-1, enpp-1, gpn-1, glb-6, asah-2, fipr-2, set-18, fipr-13, chw-1, idpp-14, H37A05.4, F14H12.3, ZK622.4, faah-1, C34E11.2, npr-41, K07G5.4, unc-52, srw-69, ZK792.4, cdd-1,
dlc-5, C07D10.1, W03F8.6, F41C3.11, T09F5.12, C44C10.9, W10C8.6, C01G10.4, F59B1.10, T05C1.1, lgc-1, C45G9.6, M05D6.10, nhl-1, C02B8.12, Y41C4A.11, R02C2.7, F40G12.2, tni-4, pudl-1, fipr-9, cyp-13A12, unc-89, Y110A7A.21, unc-96,
anmt-3, C51E3.10, ttr-23, acl-11, C07E3.3, F08B12.4, glna-1, W04B5.3, madf-5, ZC455.1, ifa-1, Y50E8A.5, let-805, cyp-13A5, cyp-34A5, F55A4.7, F11E6.8, nhr-2, pqn-74, ftn-2, lin-3, dhs-20, pgp-9, vamp-8, K12H6.12,
nas-8, T12D8.9, fipr-3, gpx-5, ZK328.10, cpn-4, C01G10.17, nhr-231, fipr-8, ZC317.2, idpp-15, F53A9.7, nspg-5, R102.7, tmd-2, pqn-31, C50B8.6, Y54G2A.48, cest-34, linc-46, asns-1, W10C8.5, T03F1.11, lido-17, cest-28,
trhr-1, Y73B6A.3, lgc-11, cex-2, hsp-16.20, C01B10.3, nas-32, R03E9.7, K07E8.6, clec-89, W09C2.7, cpi-1, ncx-9, srlf-3, C18E9.9, clik-2, lat-2, W01D2.6, F43D2.6, F17C11.12, tag-243, C18H2.2, srt-30, lgmn-1, F54D1.6,
suco-1, mrps-6, C37C3.12, T10C6.15, F18G5.6, W09C2.8, twk-32, srlf-19, ifc-2, aqp-1, ZK669.2, myo-1, gon-2, cth-2, stdh-4, srw-68, ugt-2, txt-5, C38C3.4, ZK384.7, F22H10.2, marg-1, strm-1, ncx-10, C05C12.4,
sbp-1, F35G2.3, piit-1, F49E10.4, F35G2.1, rtkn-1, K06A9.2, pho-4, idpp-1, icl-1, ttn-1, F35C11.5, ZC449.5, sel-15, C44H9.5, fbxb-72, ttr-29, F09F7.6, lbp-5, adss-1, atln-2, psa-3, dpyd-1, ZK328.6, B0393.9,
ent-4, igeg-2, Y50E8A.11, ZC116.1, F49B2.6, srlf-35, kel-20, C09F12.2, W03G9.10, R10D12.7, cpg-18, mxt-1, W09G12.7, C30G4.4, epg-3, fipr-1, T05H4.15, nhr-8, M88.3, prk-1, T18D3.5, C45E5.3, M60.7, F48F5.6, gst-27,
nhr-7, oac-50, ZK809.8, acr-7, ugt-61, adh-1, Y43F8B.1, cyp-35C1, ippk-1, irld-8, myo-5, tsp-15, C50B8.5, F09C6.13, pqn-36, ncx-8, idpb-1, gst-8, fbxa-71, nhr-170, abf-5, ZK863.8, idpp-16, fipr-5, Y70C5C.1,
ant-1.2, ifb-1, tat-3, hsp-17, myo-6, cyp-25A2, tnt-3, cal-1, ctsa-3.1, C09G9.5, tsp-3, gst-44, F18G5.5, M01H9.2, mtcl-1, C46F4.3, F53A9.9, tnt-4, Y116A8B.4, M88.4, ttc-36, crim-1, pyc-1, W03G1.5, dhs-2,
M05D6.1, ttr-33, Y65B4BR.1, W05F2.4, kin-9, ketn-1, T20B5.2, F47G9.4, F36F2.1, Y38H6C.23, fipr-11, ZK1290.14, lem-3, C01G10.15, fipr-10, mam-8, best-15, mtl-1, itr-1, hsp-12.2, hpo-26, Y58A7A.3, F32A5.4, csq-1, ttr-26,
F41E6.15, ZC116.5, dao-6, bus-19

Structure: pm7
seventh pharyngeal muscle cell layer
Identifier: WBbt:0003721
Parent terms: is a pharyngeal muscle cell; part of terminal bulb
Child terms with annotated genes: pm7VR (1); pm7D (1)
